Organism: Homo sapiens
Source: Enrichr library Rummagene signatures
Set type: gene sets mined from supplementary tables of open-access papers
Resource: https://rummagene.com/

Labelled down (72):
ULBP3, SHPK, SYVN1, SH3BP5L, MAGOH, SLC25A19, SRRD, NCOA2, MCM7, SCYL1, PTK2B, SYMPK, MMACHC, TRIM8, PRKDC, SLC31A1, TOMM40, SNRNP70, SPRY1, MTG1, PGAP3, OTC, UTP14A, RB1CC1, PPP1R16A,
SP1, ZNF524, SEMA4G, UTP14C, MTR, SPTY2D1, UBXN8, TBC1D13, NME2, PPRC1, PABPC4, OTUD7B, ULBP1, TTLL5, NME1-NME2, SPAG9, ZNF629, VARS2, TP53INP1, LTBR, LANCL2, MAP2K3, TMEM129, PTPA, ZMIZ2,
TMEM134, ZFHX3, NME2P1, TICAM1, TRIM36, PDCD11, RNF144A, H1-0, POLR2A, SHKBP1, ZC3H7B, ULBP2, SCRIB, SPRED2, SEMA4B, SARS2, FYRD1, MBD2, STOX1, RBPJ, TAF8, SEC24B

Gene list: PMC6547541-13059 2019 1713 MOESM2 ESM.xlsx-Clo DN-Unnamed 36
Study: PMC6547541
